transcription by RNA polymerase III
Drosophila melanogaster, Gene Ontology annotations

The synthesis of RNA from a DNA template by RNA polymerase III, originating at an RNAP III promoter.

Identifier: GO:0006383
Synonyms: transcription from Pol III promoter; transcription from RNA polymerase III promoter
Parent terms: is a DNA-templated transcription
Child terms with annotated genes: transcription initiation at RNA polymerase III promoter (24); termination of RNA polymerase III transcription (17); 5S class rRNA transcription by RNA polymerase III (4); snRNA transcription by RNA polymerase III (5); tRNA transcription by RNA polymerase III (13)
Aspect: biological process
Evidence codes: IBA biological aspect of ancestor; IC inferred by curator; IDA direct assay; IEA electronic annotation; IPI physical interaction; ISS sequence or structural similarity; NAS non-traceable author statement

Genes annotated directly (25):
- Brf (Brf RNA polymerase III subunit): involved in, IDA PMID:10850489; IPI with Trf PMID:10850489; IBA
- CG42516 (uncharacterized protein): involved in, IEA; IBA
- CG8950 (uncharacterized protein): involved in, IEA; ISS
- Pbp45 (PSEA-binding protein 45kD): involved in, IC PMID:20212087
- Pbp49 (PSEA-binding protein 49kD): involved in, IC PMID:20212087
- Pbp95 (PSEA-binding protein 95kD): involved in, IC PMID:20212087
- Polr1C (RNA polymerase I and III subunit C): involved in, NAS PMID:33274328
- Polr1D (RNA polymerase I and III subunit D): involved in, NAS PMID:33274328; IBA
- Polr2E (RNA polymerase II, I and III subunit E): involved in, NAS PMID:33274328
- Polr2F (RNA polymerase II, I and III subunit F): involved in, NAS PMID:33274328
- Polr2H (RNA polymerase II, I and III subunit H): involved in, NAS PMID:33274328
- Polr2K (RNA polymerase II, I and III subunit K): involved in, NAS PMID:33274328
- Polr2L (RNA polymerase II, I and III subunit L): involved in, NAS PMID:33274328
- Polr3A (RNA polymerase III subunit A): involved in, NAS PMID:33274328
- Polr3B (RNA polymerase III subunit B): involved in, NAS PMID:33274328
- Polr3C (RNA polymerase III subunit C): involved in, NAS PMID:33274328
- Polr3D (RNA polymerase III subunit D): involved in, NAS PMID:33274328; IEA
- Polr3E (RNA polymerase III subunit E): involved in, NAS PMID:33274328
- Polr3F (RNA polymerase III subunit F): involved in, NAS PMID:33274328; IEA
- Polr3G (RNA polymerase III subunit G): involved in, NAS PMID:33274328; IEA
- Polr3H (RNA polymerase III subunit H): involved in, NAS PMID:33274328
- Polr3I (RNA polymerase III subunit I): involved in, NAS PMID:33274328
- Polr3K (RNA polymerase III subunit K): involved in, NAS PMID:33274328
- Tbp (TATA binding protein): involved in, IDA PMID:23955442
- Trf (TBP-related factor): involved in, IDA PMID:10850489; IDA PMID:23955442

Complexes and other annotated entities (1):
- DNA-directed RNA polymerase III complex: involved in, NAS PMID:33274328

Further genes annotated to more specific terms (5):
- CG7099 (uncharacterized protein)
- CG42588 (uncharacterized protein)
- l(2)37Cd (lethal (2) 37Cd)
- CG32856 (uncharacterized protein)
- Bdp1 (B double prime 1)
